Organism: Homo sapiens
Source: Harmonizome dataset GeneRIF Biological Term Annotations
Set type: biological term
Association: gene-biological term associations from literature-supported statements describing functions of genes
Measurement: association by literature curation

Genes (21):
- ARID1B (AT-rich interaction domain 1B)
- CD27 (CD27 molecule)
- CD52 (CD52 molecule)
- CD70 (CD70 molecule)
- CXCL12 (C-X-C motif chemokine ligand 12)
- CXCR4 (C-X-C motif chemokine receptor 4)
- EPHB2 (EPH receptor B2)
- HAS1 (hyaluronan synthase 1)
- IL21 (interleukin 21)
- IL6 (interleukin 6)
- ITGA4 (integrin subunit alpha 4)
- MIR155 (microRNA 155)
- MIR206 (microRNA 206)
- MIR9-1 (microRNA 9-1)
- MIR93 (microRNA 93)
- MYD88 (MYD88 innate immune signal transduction adaptor)
- PPP2R2B (protein phosphatase 2 regulatory subunit Bbeta)
- SRC (SRC proto-oncogene, non-receptor tyrosine kinase)
- STOML2 (stomatin like 2)
- TNFSF13B (TNF superfamily member 13b)
- VWF (von Willebrand factor)

Gene list: macroglobulinemia
